PMC6839454-kca-3-kca190051-s005.xlsx-Sheet1-24 Hr Up
Homo sapiens, Enrichr library Rummagene signatures

Study: PMC6839454
Set type: gene sets mined from supplementary tables of open-access papers
Resource: https://rummagene.com/

Labelled up (518):
LPAR4, GON4L, SPINK1, FOXD4, SCD, MINDY1, H4C2, DET1, ZC3HAV1L, ARMCX3, POC1A, ZNF880, C1QTNF9B, ITGA2, VPS54, GRK4, H2AC8, RIC1, GJC1, H3C14, IRF5, ZNF8, PHOSPHO1, HHEX, AGL,
RORA, CHURC1-FNTB, CLEC4A, HOXB13, PLCB1, PKP2, HRNR, MMP16, SYNRG, SLC6A6, CIDEC, ICA1, HOXA1, WDR72, AKAP13, PCDHGA11, TXNRD1, ACSS2, FGFR2, GPR27, WASHC2A, RBP7, CLVS1, NOG, PARD3B,
LPP, SLC30A1, ATP6V0D2, SYT11, ITGA10, SERPINB7, CXCL1, PCDHGA10, SPATS2L, VMO1, FUT2BP, ARFIP2, RC3H2, ACTBL2, LSR, CCDC30, ZFP3, HPSE, LRIG3, MRM1, NXPE3, CMTM1, CDC7, LTB4R2, ADCK1,
PPP1R12C, TRPV4, SLC10A4, CTAGE1, OAT, SLC46A2, RAB18, PINLYP, GAB4, DNAJC28, FITM1, NFIB, H4C3, CHN1, CTAGE6, POC1B-GALNT4, ASXL2, FOXD4L1, FLT3, PLA2G3, PRDM1, SMG1, SCUBE2, CTAGE15, IFNAR2,
PACRGL, ZNF729, WDR62, SLC30A4, RNF32, TTLL13, ANKRD54, TPPP3, MX2, RASA2, CXCL2, TMEFF1, TENT4B, DNMT3L, ZCCHC18, NCKAP5, FNTB, IGF2, PLEKHH3, KHDC1, TUBB1, FRMD3, CXCL3, STXBP5, PCDHGB2,
CRIP3, TBC1D2B, AKAP9, BATF2, ARID4B, TRPC3, GPT2, TMEM238, PLSCR4, DENND10P1, KATNAL1, CXCL10, HMGCS1, MTX3, PLAC8L1, SPATA25, S100A4, C1QTNF9, ANK2, NPW, SLC1A3, GXYLT2, NBL1, USP18, MCTP2,
MED1, PRR29, APBB1, B4GALNT2, H4C16, SRMS, ZKSCAN8, IFNE, MGARP, STEAP1B, ACBD4, SMN1, PDPR, RIMBP3C, ACBD5, CFAP221, PCYT2, COX8C, MSANTD3-TMEFF1, NEFM, NPB, ZDHHC3, AGFG1, LAT2, AGBL3,
PFKFB2, DSEL, TIPE3, ZCCHC12, ST7L, MFSD1, RAB27B, HOXC13, GAS1, RCOR3, TCF7L2, OASL, HELB, DIP2A, MAPK8IP2, MYH11, NAPEPLD, EFCAB10, HACD2, ACER2, NUDT8, ACSL5, CD274, TLCD5, WDR31,
HSD17B6, RAB43, SLC28A1, TSSK4, ARL10, DENND10, MTCL3, FSIP1, LNPEP, TBC1D16, TEF, GBX2, GAB2, CEP41, AGO3, TTC9B, TMC7, WASHC2C, H4C8, TOMM20L, UBE2L5, KRT7, INSL5, KIF26B, PPARGC1B,
CRACR2A, USP15, SMCR8, SPAG17, FAM222A, ZFAND4, FBXW10B, MSH4, AOC2, SLX4IP, ULBP1, PPA2, EME2, SGK2, CTAGE9, LDLR, SLC22A1, PDPK1, DCAF17, NRIP1, ARL14EPL, FBXW10, IL6, H3C13, CLPTM1,
NOXRED1, ADCY10, KIF16B, H4C12, AOC3, ODAD1, ABCB9, H2AC4, MTERF2, RNASE4, MKNK1, HESX1, SNX12, FZD9, H4C5, PCSK9, PKIA, GAN, PHKB, TRMT9B, C2CD3, SYT15, MVK, ARNT, MZB1,
BBS9, TMEM127, ZC2HC1C, UBE4A, CEMIP, H4C9, MAP3K4, NSMF, PTGR2, ALKBH2, CDK15, DRC3, TEDC1, RB1CC1, GALNT4, GAS2L3, ZFAT, H4C1, RASGRP1, UEVLD, MEST, RANBP2, MT1X, SMN2, C1QTNF12,
MT2A, PDGFD, LCN2, CYP26A1, PREPL, PRSS27, NPTX1, LGALS4, H4C15, ZFYVE9, ZBED6, TTBK2, SLC25A52, P2RX5, H2BC13, H3C15, RIMBP3B, PCSK6, UBE2L3, TFCP2, ULBP2, MINAR1, ARHGEF3, FOXD4L4, TFDP1,
CHAC1, OR2A7, TMED8, KHDC1L, ZNF551, RIMBP3, PTPDC1, PPIP5K1, DENND4A, PRRX2, DNAJC6, SLC11A1, PDPK2P, SNAI3, GJC2, PTGS1, LCOR, AKAP7, DOCK5, ADARB1, ZNF605, LDLRAD3, MIA2, ANAPC11, CTAGE8,
TLR6, BRSK1, RAD54L2, CYTH2, TRAF3IP3, MX1, YY1AP1, VEPH1, RPGR, NCOA2, OR2A4, MAPKAPK5, CEND1, CAMK1D, SPDYA, GRIK5, SLC25A51, MACF1, TESC, PPP1R12A, PPP6C, SETBP1, ASB12, SLC16A5, H4C4,
BMI1, PNPLA3, PPP1R21, USP41P, H3C2, TGFBRAP1, ACTL6A, PRXL2B, TMEM178B, PCDHGA6, UBXN10, CASP2, DNAAF2, LIMS1, TFDP3, PPP2R1B, STEAP1, DIPK1B, ULBP3, H4C14, CALCA, PACSIN1, DNAJA4, RAB17, HIVEP2,
PCP2, FAM3B, SYNJ1, H4C6, PCDHGA4, AADAT, AK8, ITGA2B, MICOS10-NBL1, TAS2R14, EPHX3, KCNQ5, SAP30L, MARVELD3, PTGER1, MTRF1L, SLC10A5, TP53TG5, PIMREG, H4C11, TAS1R3, PELI3, H2BC18, CRYBG3, CCSAP,
GCNT2, GNG3, KIRREL1, PAX6, RREB1, PRDM5, POMK, TSTD3P, FNIP2, TNPO1, SYT15B, SLC9B1, LAMTOR3, B3GALT5, USP20, DYRK1B, NSFL1C, OSR1, PLEKHB2, SHPRH, LRCH2, KLHDC9, USP6NL, RPP14, LEAP2,
UBXN6, OSBPL6, OGFOD3, AKIP1, FOXD4L5, FUT2, COMMD3-BMI1, FOXD4L3, AQP1, NSD2, REL, MAP3K12, PLBD2, S100A5, MOSPD2, NEK3, ACSS1, GPR85, PLAC9, TGFB1I1, KCNJ11, ZSWIM8, FOXD4L6, GALT, MICAL3,
ANKRD61, CAPN3, DNA2, DMAC2L, IL12A, PRKAR2A, KLHL11, CNOT9, FMN1, RSRC1, DDAH1, DDI2, CTAGE4, RAI2, SOX15, MTMR3, CFI, HIGD1B, ODAD4, DYNLRB2, UFSP2, IGFBP2, PLIN1, EDA, SEC14L4,
H1-5, PYGO1, ADRB2, MCOLN3, TAFA3, AFTPH, SPINK13, H4C13, RCAN2, MADD, FBXL18, CDYL2, TUG1, MBNL3, H2AC21, AP4S1, CLCN2, OOEP
